Organism: Homo sapiens
Source: Harmonizome dataset Pathway Commons Protein-Protein Interactions
Set type: interacting protein
Association: protein-protein associations from low-throughput or high-throughput protein-protein interaction data
Measurement: association by data aggregation

Genes (1418):
TMEM160, FLG2, PPP1CA, RPL11, NUP153, PRKAG1, GATAD2A, EEF1A1, NDUFS2, RBBP7, STRAP, OSBPL6, ARG1, KPNB1, H2AC4, NELFCD, STAG2, SRP54, FSCN1, PAWR, CEP250, DSC2, GOLGA2, MED16, POLR2E,
CAPZA1, RUVBL1, PDCD6, TNK1, SSR4, DSP, CYP2C8, SLC25A4, GSTK1, SRPK1, ANLN, MIF, GTF3C5, SEC61B, CCT8, TTN, UBTF, KPNA1, KANSL1, VBP1, XPO5, SNRNP200, ULK3, DNAJA2, RACK1,
POF1B, TNFRSF1B, DYNC1H1, TUBA3E, CBR3, TRA2A, ACTG1, ATM, IQGAP1, CTPS1, SQSTM1, MRE11, SARS2, GTF3C3, RPL36, CUL1, STAG1, SRSF9, BCAP31, RING1, CORO1C, EIF3K, PGAM5, CSK, HADHA,
PSTPIP2, BCL7C, TRAF6, HSP90AA2P, COPS6, CSNK2A1, HRNR, BRD7, CLPB, HSD17B4, FER, DNAJA1, PELP1, GTF3C4, SYNCRIP, MET, ATG7, RRP1B, GPRC5A, PRMT5, NSUN2, CUL3, POLD1, RPL27, G3BP1,
ACIN1, HACD3, WDR33, SIK2, INPP5K, DEPDC7, DHX30, TIA1, TMX1, RBM4, WRAP73, H1-10, RPS6KA6, HTATSF1, GPC6, SRSF6, ARAP1, SUMO1, CCT6A, YWHAG, RPS3, EXOC1, RPL28, RPS11, ANXA11,
CHD3, KRT15, MBD3, TUBGCP2, POLE, VRK1, SOS1, PRMT1, SYMPK, RPL21, SMN2, EIF3I, RPS6KB2, NSUN5, PTBP1, EIF5A, MAP3K11, METTL13, PTPN11, ARFIP1, TWF1, YAE1, CNOT1, TRDMT1, DDX47,
RPS14, LRRFIP2, GTF3C1, U2AF1, PFKP, CAD, WBP2, DTYMK, TMOD3, HIC2, HTRA1, ACTA2, EPDR1, PWP1, AKAP8, AGRN, RPS19, ATP5MG, HIRA, AQR, CHD7, RSL1D1, EIF2B4, PRDX2, FERMT1,
MAP3K1, MCL1, ARF4, DAPK3, DDR1, TRAP1, HNRNPUL1, COPS5, CORO1B, PPP6R3, SRSF4, SARS1, SNRPE, PCBP2, BLM, SEC24A, RBM34, CHD8, GFAP, PPP1CB, TNFRSF1A, GRB2, NDUFA5, MAP3K8, GMFB,
CFL2, GYG1, USO1, GEMIN6, LMO7, SEC31B, UBL4A, EXOSC10, KHSRP, UBR4, NUAK1, THRAP3, ACOX1, SMCHD1, BTAF1, EIF2S1, WAPL, BCAS2, WDR5, PLS3, SPEN, YY1, PCBP1, TRPS1, ACOT8,
TNFAIP2, LDLRAP1, GNAS, HNRNPH2, EHD1, RNF130, PSMA2, POLR1A, CAPZB, AP2S1, PRPF19, NDC80, NONO, ABCF1, ZC3HC1, NME2, EIF3B, CSTB, AP2A1, SUB1, SNUPN, TUBB1, KIF2C, CALCOCO2, DDX20,
SEPTIN7, WDR1, PBRM1, TLN2, MAGEE2, SNRPD2, NUP88, TF, EPB41L3, DMAP1, CAMKK2, FLNB, VPS51, ADNP, LRRC1, RIF1, MDM2, SRSF2, EZR, IGHG2, RPS15A, API5, MTA2, EPS8L2, CHD4,
SF3A3, DLAT, PDIA6, GTPBP4, TPX2, TRUB1, STAT3, KMT2D, HSPA1B, RCN2, MACF1, PUM2, FLNA, ACTR2, TAF9, ATR, SRSF3, RPS5, SRRT, SEPTIN9, DDX41, AHCY, USP24, KIF4A, ATP5F1C,
NFAT5, ABCD3, GPC4, BRD8, NIF3L1, SFN, ATP2A2, CTTN, RAB33B, SMC1A, AGO2, DDX5, MYH10, CARD10, NUP214, PSMD11, HSPB1, ALDH3A2, YBEY, EEF1G, PFKM, KRT2, DCTN1, DYNC1LI2, RBM39,
KLB, RPS28, CDC73, NACC1, FLAD1, PRRC2C, CDC37, HADHB, SPR, ARFGEF2, PSMD1, VPS33B, HUWE1, PRPF38B, PRPF8, CPSF3, NEXN, TANC2, ABCF3, IK, NUDT21, TRMT1L, SMARCA5, IGF2BP1, EMILIN3,
TAOK2, CAMK2G, MLH1, MPP2, EIF3H, HNRNPF, SEC24B, TMED9, SNRPB, TAF5L, VAV2, TUBGCP4, IKBKG, ACTBL2, HNRNPC, HSPA4, RCOR1, RACGAP1, RPS6, RAB15, TRIM28, ACTR1A, DUT, PAICS, FAM91A1,
RPN1, HNRNPR, IPO5, PGK1, RPL31, RAVER1, MAPK14, BID, MAP2K2, SMU1, PRPF6, NSF, RFC3, CCNB1, SYNPO, SAV1, SENP3, RAB7A, TCP1, TARDBP, THEM6, RPL35A, RPL13A, MAP7, NFKB2,
SMARCE1, STAB1, SNRPA1, CTNNA1, ANP32A, AURKA, VAV3, UBB, EXOC7, SSUH2, NF1, NSUN4, SEC23B, SUPT16H, NR2C2, KIF11, PRKAB2, THOC1, TOP2A, NUMA1, INTS3, INTS6, NQO2, DST, CDK4,
VDAC2, MOV10, BUB3, MYO1A, LMNA, LARP4B, CDC27, AP2M1, SNX12, CDK12, BUB1, ENO1, RPL36A, MYO15B, HSPH1, TGM1, DDOST, KRT6B, MYL6, TECR, CCT7, MAP2K4, NR2F6, VPS33A, CTNND1,
UPF1, UCHL5, RBM45, TEX10, SSBP1, RPLP2, RFC4, CAMK2D, HSD17B10, PSMA6, MPRIP, NFIC, SF3B4, RRP12, LENG9, CTSA, ZBTB7C, BZW2, LRRC40, XRCC6, RPL14, PFN1, ENO2, SMARCA2, CDKN1A,
GANAB, DARS1, SSB, HNRNPA1, UBA52, C1QBP, SERPINH1, EIF3A, SERPINB3, ALMS1, FEN1, STAU1, PRCC, PDIA3, EIF3L, CBLB, SERBP1, HNRNPA1L2, ANAPC2, SNX2, PRKAB1, DNM2, CLTC, RPL5, CLTCL1,
NUP107, SMC4, ANXA1, PRPF3, HSPA12A, SNRPC, SUPV3L1, KRT4, LETM2, EIF2D, EXOC3, PDCD6IP, CHMP2A, EPRS1, YWHAE, SLC25A5, COPB1, DPF2, SNRPA, ATG4B, ZNF512B, DOHH, HSPA5, LAS1L, U2SURP,
RPLP0, KBTBD6, CALML5, RPL3, HNRNPUL2, EIF3G, CEP78, KRT76, PSMB1, ORC3, PSMB4, FAF1, SMARCAD1, NUP37, MRPS9, TAOK1, NBR1, VPS36, PPP2R1B, GART, KTN1, APBB1IP, EWSR1, SDHA, RAE1,
ACTL6A, DYNC1LI1, H2BC9, SHMT2, ANAPC1, KRT8, ARF6, HSPA9, DAZAP1, DHX9, STBD1, SPECC1, MED12, PCMT1, EIF3D, RPS12, MED12L, ARGLU1, PPP2R1A, SRSF11, CNOT10, H2AX, PSMB2, BRD4, ACTB,
PELO, SCIN, ITGB4, THAP1, RAB1A, MICU1, DOCK1, DDX54, TUBA1B, HNRNPH1, PRKCA, SERPINB2, KPNA2, DGAT2L7P, TAGLN2, GSN, PPP2R2B, DBN1, GULP1, TRIP12, PSMD4, TOX4, NXF1, SEH1L, ACTR3,
RPS7, HNRNPL, RPS3A, ELF2, MYO1C, SNRNP70, TPM1, TFAP2A, PRPF39, ZNF638, CDC16, RPL8, RBBP6, ORC2, UBE2M, SRP14, TANK, PCF11, UBE2Q1, RNF2, H3C2, RPN2, RTN4, DDX23, ECPAS,
FUS, DIAPH3, UBN1, PRPF4, RPS16, RPS18, HSP90B1, FHOD1, NACA, PSMC5, VIM, RFC2, PARP1, VTN, SMARCA4, S100A8, GAPDH, RPL27A, RBM17, PRKCSH, NAP1L1, GABARAPL2, NIPSNAP2, DDX46, AIMP2,
TLN1, ESR1, NPM1, YTHDC2, AMPD1, UBE2N, SURF4, EEA1, CCT4, INTS12, ILF2, SRSF1, MIDEAS, ETV6, KRT75, SVIL, RPL4, PARP4, RPL10A, TMED2, PPP3CA, GABARAP, PICALM, FIP1L1, PHB2,
PDPK1, CLASP1, WIZ, DOCK5, OLA1, PLEC, PKP3, ALDOC, ANK2, H1-2, CDK1, S100A16, BUB1B, GABARAPL1, FNIP1, KARS1, PABPC4, LRWD1, H2AC19, RO60, TUFM, SRP19, SMARCB1, PRKCI, CPSF4,
EIF3F, OSBPL3, RPL19, HNRNPM, FUBP1, RPS2, RAD50, LIMD1, DCD, PIP, ELAVL1, COPG2, GPS2, MYL12A, MAPKAPK2, PSMC2, RPL29, UBC, EXOSC6, GSPT1, DHX8, SPTBN1, CPSF7, DNM1L, ACACA,
EIF4A1, CWC15, PCNT, GNL3, LUZP1, DNAJC10, SRSF7, PKP1, SFI1, NCAPH, CFLAR, COPE, CHD1L, STK33, CD59, PTBP3, LUC7L2, BZW1, NCAPG, LGALS3BP, PNN, MICU2, SETX, RPL37A, IGF2BP3,
MORF4L2, KRT80, NUP93, HNRNPU, EEF1D, TBK1, TRMT61B, EIF4G1, PSMC4, RTCB, LARS1, HIP1R, TRRAP, GNB3, S100A11, SERPINB4, RPL30, GLG1, CPSF1, PPIA, S100A6, PRKDC, RPS6KA3, RAI14, DLST,
RCBTB1, DDX39B, NUP210, GATAD2B, DIP2B, CHERP, IPO7, NEDD4, MARK3, KIF21A, RPL23, PRKAG2, KRT19, GEMIN4, ALDH9A1, RANGAP1, TAF15, HAUS7, HDAC2, ANXA7, AP1B1, H4C6, YBX3, RPL22, LYAR,
ASPH, EIF3M, CLINT1, UPF2, IGKV1-5, GCN1, KRT9, TUBA4A, FASN, CALR, AHNAK, MAD1L1, SGPL1, NEK9, DIDO1, S100A7, UGDH, CBR1, SRRM2, KRT82, COXFA4, EDC4, ANXA6, MLKL, KRT14,
KRT6C, AIMP1, MYBBP1A, ERCC1, CKAP4, TAF12, RPS4X, POGZ, MORF4L1, HDLBP, RPL23A, HEBP1, AGO1, DNAJC13, KRT73, ITPK1, TOP1, SPTAN1, DRG1, RPL6, FYTTD1, MYO3B, XPO1, SEC23A, SUMO2,
APOBEC3B, CCT3, PRKAA1, MARK1, MTA3, PRKACA, ENPP1, DDX17, ATAD3A, SYK, ACTC1, KRT78, NFU1, ARF1, KRT5, HSPD1, SF3B1, SF3A2, MYC, TFRC, KIFBP, GSDME, STK10, CTSD, HMGB1,
ARPC4, ISG15, GTPBP1, NRG1, RPL10, EHMT1, ATP5F1A, TBC1D2B, PKM, KIF27, ACTN4, PARVA, PRKAA2, S100A9, EIF5B, PSMD3, COPG1, SMC3, HSPA7, ENAH, TP53BP1, MAP2K3, ELP1, DDX1, H2BC21,
H2BC13, PTBP2, PAXIP1, HELLS, WRNIP1, TFG, MTHFD1, RFC5, ILF3, IARS1, CDK3, SACK1H, TENM3, RPS8, PLRG1, PRP4K, PPP1R12A, RPL15, DSG1, NUDC, SRSF5, EIF2S3, CANX, HNRNPAB, TNK2,
MCM5, RPS6KA1, SNRPB2, RPS21, CDK9, TBL1XR1, HSP90AA1, RPS29, RPS27, VCP, AFG2A, SAFB, BCLAF1, DDX39A, RPL12, SCYL2, RPLP1, CLP1, GNA14, RALY, KYAT3, GOLGA1, COPS3, KHDRBS1, OXSR1,
GSTM1, CPNE3, MSH6, TPM2, SCAF8, RRBP1, ACTN1, SLC25A3, DDX19A, SEC24C, STK4, MARK2, NAT10, DSC1, EXOC5, NELFB, COX11, PAK1, CAMK1D, FANCI, BABAM1, MRPL38, PSMA4, PUF60, IMPDH2,
RPS13, ARHGEF2, HSPA6, MATR3, TUBA1C, NUF2, SRP72, MAP3K3, QARS, RPL26, DDX3X, CAPRIN1, STK24, CNOT3, CIRBP, GSK3B, NOP56, EIF3E, GSTM3, SMC2, RAD21, BRD2, EFTUD2, RASGRF2, ECT2,
NEFM, DOCK2, PKN1, QPCT, NCCRP1, TOP2B, MVP, MAP2K7, DDX21, PIK3R4, SNRPG, ANXA2, MYO18A, RFX5, INA, OSBPL8, POLR3D, RCC2, TWNK, SF3B2, KRT10, ZNRD2, RANBP6, NIPBL, ERAL1,
RPL13, SND1, ZNF326, MED4, HNRNPD, TSR1, TPR, RAD54L2, KRT6A, NCOA7, TGM3, NOLC1, ABLIM1, ATRX, EBNA1BP2, SMARCC1, ASAH1, LRRC47, RIOK1, XRN2, TNIK, NCAPD2, VPS13D, DDX3Y, PTP4A3,
NCOR2, HNRNPH3, MAPK8, DDX6, KNL1, EIF3C, CLIC1, MYH9, UNC45A, RNF32-DT, POLR3E, TSC22D1, NIBAN2, HNRNPDL, LLGL1, CNOT12, EIF5A2, GSTP1, RPS24, WDR45B, IGHM, BMP2K, HLTF, HDAC6, WDR18,
SHROOM3, SMARCC2, ATP5PO, MSH2, PRDX3, PABPN1, PSMD2, RBM14, GMPS, LGALS7B, EIF4A3, CCT5, SIK3, ARPC3, CPSF2, MRPL12, RBMX, MAGED2, EXOC2, RARS1, SCRIB, SMARCD1, RPL17, POLR1C, EEF2,
PPL, PSMA7, PPP1R9B, SPECC1L, DYNC1I2, G3BP2, SNW1, EHD4, PUM1, ARCN1, GSK3A, INTS8, TRIM21, ARPC5, ALYREF, UBE2S, NCOR1, POLR2A, PIM1, TUBB3, RAD18, FANCD2, GEMIN5, ECH1, KRT16,
NIP7, AZI2, SRP68, PIGK, MLEC, AFG2B, HNRNPA2B1, PGAM2, ARHGEF12, PCBD1, ABHD10, ABLIM3, DHX15, FOXC1, RAB39A, YWHAQ, NUP155, MYH14, ILK, DIAPH1, YWHAB, EGFR, DDX19B, ACTG2, SERPINB12,
UTRN, RPL18, DDX18, THOC2, DCTN2, RBBP5, RNF17, TRIP13, HBS1L, LAMB2, ARPC2, KRT3, TXN, JUP, ARHGEF1, KRT1, DDX27, EIF2S2, RXRB, CDC20, SHOC2, SERPINB13, ACADM, SAMHD1, GYS1,
UMPS, KRT24, ALB, SREK1, USP39, PPFIA1, EXOC4, CSTF3, LGMN, NUDT1, DOK1, RUVBL2, COPB2, PLOD1, SUGT1, LSM2, XPO6, KRT7, POLE3, RPS25, APOB, SNRNP40, HPRT1, ANAPC7, PRDX1,
DNAJB1, NOP2, PSMC1, ARF5, HSP90AB1, PSMC6, TUBGCP3, MYO6, ETF1, HSPA1L, AURKB, ITPR3, PABPC1, PRPH, HSPE1, MYO1B, MKI67, RBMXL2, MCM3, EXOSC9, CCNT1, INTS1, RPS20, RPS9, STK3,
TBKBP1, CSE1L, RFX1, YEATS4, DDB1, FAM120A, DYNLL1, TIAL1, RPS26, VASP, RPL18A, TUBB4B, GTF2I, CKAP5, KRT13, SRSF10, TMLHE, TCEAL2, PPM1D, IDS, BCKDHA, AP3B1, NME1, ANXA4, YBX1,
SNRPD3, F7, SRP9, MDH2, RPL7, SF3A1, HLA-H, PSMD13, FLII, CDC23, TSG101, CDC5L, CRKL, RDX, CPSF6, RBM7, EIF4G2, SNRPD1, SAFB2, RBBP4, PPP2CA, H1-1, POLE4, RPL24, PDHB,
FLCN, RBM15, HSPA8, NUCLEOLIN, BAZ1A, LIMA1, LDHA, NBN, TMED10, EEFSEC, PSMD12, WDR77, PDLIM7, PLK1, RPL7A, CAT, COL8A1, CFL1, CCM2L, PARS2, YLPM1, CARM1, UACA, PAK4, FTSJ3,
PDIA4, KRT77, TUBB, KTI12, IPO9, MDN1, TMPO, ERCC6L, TUBG1, RBM10, DKC1, MTREX, TNRC6B, PRDX4, IKBKE, AIFM1, TTK, USP10, HNRNPA0, ARPC1A, NR2F2, YWHAZ, RPS23, USP48, SIRT7,
YME1L1, MELK, HDAC1, SNAPC4, HNRNPK, RPSA, EIF4A2, PLOD3, HNRNPA3, COPA, EEF1A2, INTS13, CAND1, RPS6KA4, SF3B3, CAPG, PSMB5, EMD, EML3, AP2B1, GOLGB1, C18orf32, DOCK8, UBA5, GAK,
ARID1A, TNPO1, CHEK1, RAN, PTK2B, FBXO22, RPL36AL, CDC45, PFN2, ATP5F1B, PHB1, RPL10L, U2AF2, SFPQ, CCT2, HERC2, PHGDH, SART1, MARK4, RPS10, AAK1, NSMAF, MYL6B, PARVB, CAVIN1,
CHLSN, SDHB, CRNN, BLOC1S5, PRDX6, SRRM1, ROCK2, WDR11, DLD, LYZ, ALDH2, MAP1B, PRKCD, ATG3, LAGE3, KRT18, PRPF40A, AGL, KEAP1, SIN3A, PSMC3, FKBP4, DDX42, RPTN, TIMM50,
RPS17, KDM1A, GTF3C2, CYP4Z2P, BRIX1, NIPSNAP1, LARP1, PKN2, CDKN2AIP, EEF1B2, GRWD1, SHC1, MARS1, PURA, RANBP2, KRT17, PINX1, LIMS1

Gene list: EPPK1
epiplakin 1. The protein encoded by this gene belongs to the plakin family of proteins, which play a role in the organization of cytoskeletal architecture. This family member is composed of several highly homologous plakin repeats. It may function to maintain the integrity of keratin intermediate filament networks in epithelial cells. Studies of the orthologous mouse protein suggest that it accelerates keratinocyte migration during wound healing. [provided by RefSeq, Oct 2013] (NCBI Entrez Gene Database, 83481)
Link: http://www.ncbi.nlm.nih.gov/gene/83481
